Organism: Mus musculus
Source: Gene Ontology annotations
Aspect: biological process
Evidence codes: IEA electronic annotation

Genes annotated directly (1):
- Becn1 (beclin 1, autophagy related): involved in, IEA

GO term: cellular response to aluminum ion
Any process that results in a change in state or activity of a cell (in terms of movement, secretion, enzyme production, gene expression, etc.) as a result of an aluminum ion stimulus.
Identifier: GO:0071275
Synonyms: cellular response to aluminium ion; cellular response to aluminum
Parent terms: is a response to aluminum ion; is a cellular response to metal ion
